negative regulation of platelet activation
Mus musculus, Gene Ontology annotations

Any process that decreases the rate or frequency of platelet activation. Platelet activation is a series of progressive, overlapping events triggered by exposure of the platelets to subendothelial tissue.

Identifier: GO:0010544
Parent terms: is a regulation of platelet activation; is a negative regulation of blood coagulation; is a negative regulation of cell activation
Regulates: negatively regulates platelet activation
Child terms with annotated genes: negative regulation of platelet aggregation (11)
Aspect: biological process
Evidence codes: IEA electronic annotation; IMP mutant phenotype; ISO sequence orthology; ISS sequence or structural similarity

Genes annotated directly (7):
- Apoe (apolipoprotein E): involved in, IEA; ISO
- C1qtnf1 (C1q and tumor necrosis factor related protein 1): involved in, IEA; ISO
- Gp5 (glycoprotein 5 platelet): acts upstream of or within, IMP (negatively regulates platelet activation) PMID:10557321; IMP (negatively regulates platelet activation) PMID:11435305
- Pdgfa (platelet derived growth factor, alpha): involved in, ISS; IEA; ISO
- Pdgfb (platelet derived growth factor subunit B): involved in, ISS; ISO
- Pdgfra (platelet derived growth factor receptor, alpha polypeptide): involved in, ISS; IEA; ISO
- Serpine2 (serine (or cysteine) peptidase inhibitor, clade E, member 2): acts upstream of or within, IMP (negatively regulates platelet activation) PMID:19855083 | involved in, IMP PMID:19855083

Further genes annotated to more specific terms (9):
- Tmx1 (thioredoxin-related transmembrane protein 1)
- Sh2b3 (SH2B adaptor protein 3)
- Ceacam1 (CEA cell adhesion molecule 1)
- Adamts18 (ADAM metallopeptidase with thrombospondin type 1 motif 18)
- Alox12 (arachidonate 12-lipoxygenase)
- Cd9 (CD9 antigen)
- Prkcd (protein kinase C, delta)
- Ubash3b (ubiquitin associated and SH3 domain containing, B)
- Prkg1 (protein kinase, cGMP-dependent, type I)
